presynaptic active zone cytoplasmic component
Homo sapiens, Gene Ontology annotations

A specialized region below the presynaptic membrane, characterized by electron-dense material, a specialized cytoskeletal matrix and accumulated (associated) synaptic vesicles.

Identifier: GO:0098831
Synonyms: cortex of presynaptic active zone; presynaptic zone cortex
Parent terms: is a cell cortex region; part of presynaptic active zone
Child terms with annotated genes: cytoskeleton of presynaptic active zone (2)
Aspect: cellular component
Evidence codes: IBA biological aspect of ancestor; IEA electronic annotation

Genes annotated directly: is active in, IBA (6):
RIMBP2 RIMS2 ERC1 RIMS1 RIMS3 ERC2

Genes annotated directly: is active in, IEA (6):
CTNNB1, CTNNA2, GUCY1B1, CTBP1, PPFIA3, OSBPL2

Further genes annotated to more specific terms (2):
- BSN (bassoon presynaptic cytomatrix protein)
- PCLO (piccolo presynaptic cytomatrix protein)
